# Chd7 (chromodomain helicase DNA binding protein 7)

Organism: Mus musculus
Source: TFLink, small-scale evidence

Targets (5):
- Gli3 (GLI-Kruppel family member GLI3): inferred by curator [TRRUST]; PMID 21532573, 29087512
- Jag1 (jagged 1): inferred by curator [TRRUST]; PMID 21532573, 29087512
- Mycn (Mycn proto-oncogene, bHLH transcription factor): inferred by curator [TRRUST]; PMID 21532573, 29087512
- Sox11 (SRY (sex determining region Y)-box 11): inferred by curator [TRRUST]; PMID 29087512, 23827709
- Sox4 (SRY (sex determining region Y)-box 4): inferred by curator [TRRUST]; PMID 29087512, 23827709
